Glossophaga leachii: curated Gene Ontology annotations
Source: UniProt-GOA
Evidence codes: ISS sequence or structural similarity

mitochondrial inner membrane (cellular component, GO:0005743)
- MT-CYB (Cytochrome b): located in, ISS
